regulation of translation by machinery localization
Mus musculus, Gene Ontology annotations

Any process in which proteins and protein complexes involved in translation are transported to, or maintained in, a specific location.

Identifier: GO:0043143
Synonyms: establishment and maintenance of translational machinery localization; establishment and maintenance of translational protein localization; regulation of translation by machinery localisation; translational machinery localization; translational protein localization
Parent terms: is a regulation of translation; is a intracellular protein localization; part of translation
Aspect: biological process
Evidence codes: IMP mutant phenotype

Genes annotated directly (1):
- Padi6 (peptidyl arginine deiminase, type VI): acts upstream of or within, IMP PMID:18599511
